# pyruvate

Organism: Homo sapiens
Source: Harmonizome dataset GeneRIF Biological Term Annotations
Set type: biological term
Association: gene-biological term associations from literature-supported statements describing functions of genes
Measurement: association by literature curation

Genes (58):
OXCT1, MIR124-1, MPC2, FGFR1, HIF1A, CD44, MTHFR, EGLN3, PKLR, PPARA, PDK1, MYC, SOD1, DAPK1, SLC16A1, HERC1, PRL, ESRRG, PPARGC1A, TNF, PPARD, FOXO1, DLAT, PIAS3, HNRNPA1,
PTMA, PDP1, NR1H4, SIRT3, NTRK1, HNRNPA2B1, PDK3, VEGFA, PKM, MPC1, S100A9, DLD, NFKB1, LDHB, SLC5A3, ACAT1, DNAJB1, PDHX, HK2, PC, HDAC1, LDHA, RELA, PDHB, PDK4,
SLC25A13, PDK2, PDHA1, HDAC3, ACLY, HNF4A, PGAM1, APCS
